Organism: Rattus norvegicus
Source: Rat Genome Database, Mammalian Phenotype annotations

Genes whose perturbation gives this phenotype (1):
- Il36rn (interleukin 36 receptor antagonist): PMID:32048631

Phenotype: increased circulating myoglobin level
increased blood level of myoglobin, a low molecular weight oxygen binding heme protein that is normally found exclusively in heart and skeletal muscle cells; in blood, myoglobin is bound primarily to plasma globulins, a complex which is filtered by the kidneys; if the plasma concentration exceeds the plasma binding capacity, myoglobin begins to appear in the urine; myoglobin is rapidly released into the bloodstream after muscle damage, and thus can be a useful biomarker in the early phases of heart or skeletal muscle injury
Identifier: MP:0031108
Synonyms: elevated blood myoglobin level
Parent terms: is a increased circulating protein level; is a abnormal circulating myoglobin level
